Organism: Homo sapiens
Source: Enrichr library Rummagene signatures
Set type: gene sets mined from supplementary tables of open-access papers
Resource: https://rummagene.com/

Labelled up (515):
A2M, ABCA4, ABCC3, ABCG1, ABHD17C, ABHD2, ACE2, ACOT4, ACTRT3, ADAMTS17, ADCY8, ADGRD1, ADGRL2, ADRA1B, ADRA2A, AFF2, AHR, AKR1B10, AKR1B15, ALCAM, AMER2, AMIGO2, ANGPTL4, ANKRD52, ANKRD53,
ANPEP, ANXA10, APBB1IP, APOBR, ARAP2, ARHGEF37, ARID5A, ARX, ASPA, ASPHD1, ATF3, ATG4D, ATP8B4, AXL, B3GALT4, B3GNT9, B4GALT4, BASP1, BCL3, BDNF, BEAN1, BEX1, BEX2, BLOC1S1, BMF,
BMP2, BTC, BTG1, C1QL3, C1QTNF1, C7, CABCOCO1, CAMK2N1, CATSPER1, CAVIN3, CBX6, CCDC122, CCDC125, CCDC13, CCDC170, CCDC3, CCDC68, CCN3, CCND2, CCT6B, CD109, CD36, CDC42, CDH11, CDH19,
CDH2, CDKN1B, CEACAM19, CEBPD, CEMIP, CFAP263, CFAP53, CFAP99, CHRM1, CHST8, CIB2, CLCF1, CLEC4A, CLIC6, CLTRN, CNR1, COL12A1, COL13A1, COL1A2, COL8A1, COL9A3, CPNE4, CREB3L1, CREB3L2, CRIP2,
CSGALNACT1, CSRP2, CTNNA1, CXCL13, CXCL14, CYB561, CYP1B1, CYP24A1, DACT1, DAP, DBNDD1, DDA1, DDR1, DDX25, DDX43, DENND2A, DGAT2, DGKA, DHRS3, DIO2, DKK1, DLL1, DLX2, DLX3, DMRTA2,
DMTN, DNAI4, DNALI1, DNM3, DOT1L, DPM3, DPYD, DRAP1, DTWD1, DTX3, DYDC2, DYNLRB1, DYNLT2B, DYNLT3, EBF4, ECE2, EFEMP1, EFNA1, EFNB2, EHD2, ENKD1, EPS8L2, ERBB3, ERRFI1, FAAH,
FAM131C, FAM168B, FAM181B, FANK1, FBLIM1, FBXO36, FCMR, FGF11, FGF7, FGFR3, FHDC1, FLRT1, FLT1, FLT3LG, FN1, FNDC1, FOXC1, FOXC2, FOXD3, FOXF2, FOXL2, FOXO1, FOXP4, FOXQ1, FREM3,
FSCN1, FST, FURIN, GABBR2, GAD1, GADD45B, GAL, GAN, GATA6, GBP1, GBP2, GBP3, GFPT2, GFRA1, GINS3, GIPC3, GJC2, GJD2, GLI2, GLI3, GLIPR1, GLIS1, GLIS2, GNG11, GNRH1,
GPM6A, GPR176, GPX7, GREM1, GREM2, GRIA3, GRIK2, GRIN1, GSAP, GTF2IRD2, GTF2IRD2B, GULP1, GXYLT2, H1-10, HACL1, HAPLN2, HBEGF, HCN2, HDAC9, HEBP2, HIC1, HMG20B, HMX2, HMX3, HOXC12,
HOXD9, HR, HS3ST3B1, HSD17B10, HSPB3, HSPB7, HTRA1, ID1, ID3, IFITM10, IFRD2, IGFBP5, IKZF2, IL11, IL24, IL6, INA, INHBA, INHBB, IQCN, IRS2, IRS4, ITGA1, JPH1, JPH2,
KANK4, KATNAL1, KCNF1, KCNMA1, KCNN4, KCNS3, KCTD11, KCTD8, KDM7A, KHDRBS3, KIF26B, KLF4, KLF5, KLF9, KLHDC3, KLHL4, KLK14, L3HYPDH, LINGO2, LIPH, LIX1, LMO1, LMO2, LOXL3, LRATD2,
LRRC43, LRRC73, LY6G5C, LYPD5, MAFB, MAMLD1, MAP1A, MAP3K7CL, MAP6, MAPK15, MAPRE3, MATN3, MCTP2, MED19, MEF2C, MEIS3, MEIS3P1, MEIS3P2, MFSD12, MMP16, MMP17, MMP25, MN1, MRC2, MRPS23,
MTMR10, MYO1G, MYOF, MYOZ1, MYOZ2, MYPN, NAALADL2, NAMPT, NEBL, NEFM, NEGR1, NELFA, NFATC2, NFIL3, NFIX, NGF, NGFR, NKIRAS2, NKX3-1, NLRP10, NNMT, NOVA2, NOX4, NPAS3, NPTX1,
NQO1, NR0B1, NR1D1, NR1D2, NR1H2, NR2E1, NR4A2, NRCAM, NRP1, NSUN7, NTM, NTN4, NTNG2, OLFML2A, OSBPL10, OTUD7A, OXTR, PARD6B, PAX6, PCSK1, PDE1C, PDE3A, PDGFA, PDGFRA, PDGFRB,
PDK4, PEDS1, PEDS1-UBE2V1, PHACTR1, PHACTR2, PHACTR3, PIERCE2, PLA2G4A, PLAG1, PLAGL1, PLB1, PLCD3, PLEKHF1, PLPPR2, PMEPA1, POU4F1, PPP1R13L, PPP1R1C, PRDM13, PRELID3B, PRR16, PRRT1, PRSS27, PSPN, PTEN,
PTGER2, PTGER3, PTGS2, PTHLH, PTPRN, PTPRO, PTPRZ1, PZP, RAB27B, RAI2, RASGEF1C, RASGRF2, RASSF1, RBKS, RBP7, REXO1, RFX1, RHOB, RSPO3, RTL8A, RTL8B, RTL8C, RUNX1T1, RUNX2, S100A10,
S100A6, SAMD11, SAMD5, SCARA5, SECTM1, SEMA3C, SERP2, SERPINB1, SERPINB2, SERPINB6, SERTAD4, SETBP1, SF3A2, SIM2, SIX3, SIX6, SLC16A3, SLC1A4, SLC22A3, SLC22A5, SLC27A2, SLC2A9, SLC5A11, SLC7A11, SLCO5A1,
SMAD7, SMOC1, SNX15, SORBS2, SOX17, SOX8, SPACA9, SPATA17, SPATA24, SPINT1, SPRY1, SSBP3, ST8SIA2, STAR, STARD13, STC1, STMN2, STON1, STON1-GTF2A1L, SV2C, SYNJ2, TAC1, TACR1, TBC1D17, TBC1D19,
TBX4, TBXA2R, TCAP, TCEA2, TCERG1L, TEKTIP1, TFAP2C, TFPI, TFPI2, TFR2, TGFA, TGFBI, THBS1, TIPARP, TLE4, TLR2, TMED4, TMEM108, TMEM139, TMEM158, TMEM169, TMEM178B, TMEM200A, TMEM200C, TMEM74B,
TMTC2, TNC, TNFRSF12A, TNFRSF21, TNK1, TNXA, TNXB, TOX, TPGS1, TPM1, TRAF1, TRIM47, TRPM3, TRPM8, TSC22D3, TSPOAP1, TTC39C, TTR, TXNRD1, UBE2QL1, UFSP1, VEGFA, VEGFC, VEZF1, VGLL3,
VGLL4, VSTM2L, WBP4, WNT5A, XYLT1, ZCWPW2, ZFP3, ZGLP1, ZIC4, ZKSCAN7, ZNF358, ZNF580, ZNF606, ZNF852, ZYX

Gene list: PMC4595011-pgen.1005555.s003.xlsx-MITF UP-regulated-Ensembl Gene Id
Study: PMC4595011
